Organism: Mus musculus
Source: MSigDB 2026.2.Mm, Mammalian Phenotype Ontology

Members (41):
Hsd11b2, Cyp2c23, Agt, Scnn1b, Kcnk3, Nr5a1, Stk39, Pomc, Dkk3, Strn, Agtr2, Mc2r, Cul3, Vav3, Slc4a5, Cyp11a1, Slc5a2, Vav2, Nr3c1, Cyp11b2, Slc26a3, Sgk1, Ace, Nr3c2, Kcne3,
Slc4a4, Slc9a3, Kcne1, Bsnd, Klhl3, Cldn7, Wnk4, Nedd4l, Ren1, Tgfb1, Cyp11b1, Npr1, Clcn2, Star, Pcmt1, Samd1

Set: MP_ABNORMAL_ALDOSTERONE_LEVEL
anomaly in the concentration of the hormone that is secreted by the adrenal cortex and regulates sodium conservation and potassium secretion in the distal renal tubule
Exact source: MP:0011415
